AMPHOTERICIN B LIPOSOMAL
Homo sapiens, DGIdb

Targets (13):
- APP (amyloid beta precursor protein): NCI
- CYP1A2 (cytochrome P450 family 1 subfamily A member 2): DTC
- CYP2B6 (cytochrome P450 family 2 subfamily B member 6): NCI
- CYP2C9 (cytochrome P450 family 2 subfamily C member 9): DTC
- CYP2D6 (cytochrome P450 family 2 subfamily D member 6 (gene/pseudogene)): DTC
- CYP3A4 (cytochrome P450 family 3 subfamily A member 4): DTC, NCI
- DCT (dopachrome tautomerase): NCI
- GSTP1 (glutathione S-transferase pi 1): NCI
- HSD17B10 (hydroxysteroid 17-beta dehydrogenase 10): DTC
- PC (pyruvate carboxylase): NCI
- RLN2 (relaxin 2): NCI
- TGM2 (transglutaminase 2): NCI
- TNF (tumor necrosis factor): DTC
